# positive regulation of glycolytic process

Organism: Gallus gallus
Source: Gene Ontology annotations
Aspect: biological process
Evidence codes: IEA electronic annotation

Any process that activates or increases the frequency, rate or extent of glycolysis.

Genes annotated directly: involved in, IEA (9):
- SRC (SRC proto-oncogene, non-receptor tyrosine kinase)
- PSEN1 (presenilin 1)
- MLXIPL (MLX interacting protein like)
- UCHL1 (ubiquitin C-terminal hydrolase L1)
- IGF1 (insulin like growth factor 1)
- P2RX7 (purinergic receptor P2X 7)
- INSR (insulin receptor)
- AAED1 (AhpC/TSA antioxidant enzyme domain containing 1)
- APP (amyloid beta precursor protein)

Identifier: GO:0045821
Synonyms: up regulation of glycolysis; up-regulation of glycolysis; upregulation of glycolysis
Parent terms: is a regulation of glycolytic process; is a positive regulation of purine nucleotide catabolic process; is a positive regulation of carbohydrate metabolic process; is a positive regulation of ATP metabolic process
Regulates: positively regulates glycolytic process
